GO term: preribosome, small subunit precursor
Species: Danio rerio
Database: Gene Ontology annotations
Description: A preribosomal complex consisting of 20S pre-rRNA, ribosomal proteins including late-associating small subunit proteins, and associated proteins; a precursor of the eukaryotic cytoplasmic small ribosomal subunit.
Identifier: GO:0030688
Parent terms: is a preribosome
Child terms with annotated genes: Noc4p-Nop14p complex (1)
Aspect: cellular component
Evidence codes: IBA biological aspect of ancestor; IEA electronic annotation

Genes annotated directly (5):
- nob1 (NIN1 (RPN12) binding protein 1 homolog): part of, IBA
- rrp1 (ribosomal RNA processing 1): part of, IEA
- ltv1 (LTV1 ribosome biogenesis factor): part of, IBA
- ftsj3 (FtsJ RNA 2'-O-methyltransferase 3): part of, IEA
- riok2 (RIO kinase 2 (yeast)): part of, IBA

Further genes annotated to more specific terms (1):
noc4l
